AC005154.5
Homo sapiens, miEAA, NPInter mature

microRNAs (70):
- hsa-miR-103a-2-5p
- hsa-miR-106a-3p
- hsa-miR-1197
- hsa-miR-1224-3p
- hsa-miR-140-3p
- hsa-miR-141-3p
- hsa-miR-142-3p
- hsa-miR-146a-3p
- hsa-miR-146b-5p
- hsa-miR-15b-5p
- hsa-miR-16-1-3p
- hsa-miR-186-3p
- hsa-miR-195-3p
- hsa-miR-199a-5p
- hsa-miR-199b-5p
- hsa-miR-200a-5p
- hsa-miR-200b-5p
- hsa-miR-200c-3p
- hsa-miR-204-3p
- hsa-miR-211-3p
- hsa-miR-212-5p
- hsa-miR-216a-3p
- hsa-miR-223-3p
- hsa-miR-224-5p
- hsa-miR-25-3p
- hsa-miR-296-3p
- hsa-miR-29a-5p
- hsa-miR-29b-2-5p
- hsa-miR-320b
- hsa-miR-320c
- hsa-miR-320d
- hsa-miR-331-3p
- hsa-miR-339-5p
- hsa-miR-340-5p
- hsa-miR-3529-5p
- hsa-miR-363-5p
- hsa-miR-367-3p
- hsa-miR-370-3p
- hsa-miR-371a-3p
- hsa-miR-374a-3p
- hsa-miR-374b-3p
- hsa-miR-379-3p
- hsa-miR-384
- hsa-miR-409-5p
- hsa-miR-410-3p
- hsa-miR-424-5p
- hsa-miR-429
- hsa-miR-4429
- hsa-miR-452-3p
- hsa-miR-455-3p
- hsa-miR-4676-3p
- hsa-miR-485-3p
- hsa-miR-494-3p
- hsa-miR-497-3p
- hsa-miR-503-3p
- hsa-miR-542-3p
- hsa-miR-5590-3p
- hsa-miR-665
- hsa-miR-670-5p
- hsa-miR-6835-3p
- hsa-miR-6884-5p
- hsa-miR-6893-3p
- hsa-miR-7-2-3p
- hsa-miR-7153-5p
- hsa-miR-744-3p
- hsa-miR-758-3p
- hsa-miR-876-5p
- hsa-miR-892c-3p
- hsa-miR-92a-1-5p
- hsa-miR-92b-3p
